positive regulation of neuron projection development
Homo sapiens, Harmonizome dataset GO Biological Process Annotations 2025

Any process that increases the rate, frequency or extent of neuron projection development. Neuron projection development is the process whose specific outcome is the progression of a neuron projection over time, from its formation to the mature structure. A neuron projection is any process extending from a neural cell, such as axons or dendrites (collectively called neurites). (Gene Ontology, GO_0010976)

Link: http://amigo.geneontology.org/amigo/term/GO:0010976
Set type: biological process
Association: gene-biological process associations from curated gene annotations
Measurement: association by literature curation

Genes (100):
TNN, ALKAL2, PTK7, KHDC3L, BDNF, CAPRIN2, ZNF804A, SETX, FES, NDNF, INS, CAMK2B, ITGA6, STMN2, DHX36, PTK6, RETREG3, KIDINS220, SMAD1, SNX3, WNT5A, FBXO38, TWF2, FUT9, EPHA3,
DAB2IP, PTPRD, SCARF1, ALKAL1, BMP7, ARMCX5-GPRASP2, CBFA2T2, RAPGEF2, MAGI2, CAPRIN1, ATP1B2, APOE, MARK2, FZD1, TENM3, PTK2B, ARF6, PTN, BMP5, ANKRD44, S100A9, BMPR1A, PLXNB2, EP300, LYN,
GPC2, PRKCI, SCN1B, LRP8, SCARB2, CAMK1D, CAMK1, NTRK3, ABL2, DPYSL3, MDK, TUBB2B, ZDHHC15, RIT2, PLK5, VLDLR, RELN, COBL, PLA2G3, NDRG4, NTRK1, TWF1, BCL11A, RAPGEF1, IL1RAPL1,
ALK, RYK, NPTN, CUX2, LTK, ARHGAP35, AVIL, APBB1, DMD, DBN1, PLXNB3, DDR2, TOX, RET, PLPPR5, DDR1, PRKD1, PACSIN1, SERPINI1, RAP1A, P3H1, NTRK2, STYXL1, CX3CL1, LRRC7
